Organism: Homo sapiens
Source: Human Protein Atlas

Genes (3):
- CDKN2A (cyclin dependent kinase inhibitor 2A)
- TP53 (tumor protein p53)
- CHEK2 (checkpoint kinase 2)

Gene class: Li-Fraumeni syndrome
